# DNA Damage Response (only ATM dependent)(Homo sapiens)

Organism: Homo sapiens
Source: Harmonizome dataset WikiPathways Pathways 2014
Set type: pathway

Genes (93):
- BCL2 (BCL2 apoptosis regulator)
- BCL6 (BCL6 transcription repressor)
- PCK2 (phosphoenolpyruvate carboxykinase 2, mitochondrial)
- BCL2L11 (BCL2 like 11)
- PDK1 (pyruvate dehydrogenase kinase 1)
- WNT3 (Wnt family member 3)
- SMAD4 (SMAD family member 4)
- LDLR (low density lipoprotein receptor)
- CCNG2 (cyclin G2)
- CDC42 (cell division cycle 42)
- DVL1 (dishevelled segment polarity protein 1)
- BAK1 (BCL2 antagonist/killer 1)
- CCND1 (cyclin D1)
- RBL2 (RB transcriptional corepressor like 2)
- RHOA (ras homolog family member A)
- RAC2 (Rac family small GTPase 2)
- G6PC1 (glucose-6-phosphatase catalytic subunit 1)
- MAP3K4 (mitogen-activated protein kinase kinase kinase 4)
- MYC (MYC proto-oncogene, bHLH transcription factor)
- SHC1 (SHC adaptor protein 1)
- CDKN1A (cyclin dependent kinase inhibitor 1A)
- DVL2 (dishevelled segment polarity protein 2)
- ERBB2 (erb-b2 receptor tyrosine kinase 2)
- MAPK9 (mitogen-activated protein kinase 9)
- LOC100129518
- MLKL (mixed lineage kinase domain like pseudokinase)
- CAT (catalase)
- WNT7A (Wnt family member 7A)
- WNT2 (Wnt family member 2)
- AKT3 (AKT serine/threonine kinase 3)
- CCND2 (cyclin D2)
- BBC3 (BCL2 binding component 3)
- NFKB1 (nuclear factor kappa B subunit 1)
- MAPK8 (mitogen-activated protein kinase 8)
- NFKB2 (nuclear factor kappa B subunit 2)
- SOS2 (SOS Ras/Rho guanine nucleotide exchange factor 2)
- PPP2R5E (protein phosphatase 2 regulatory subunit B'epsilon)
- WNT10A (Wnt family member 10A)
- SOD2 (superoxide dismutase 2)
- MIR3190 (microRNA 3190)
- SMAD3 (SMAD family member 3)
- WNT3A (Wnt family member 3A)
- WNT4 (Wnt family member 4)
- PLAU (plasminogen activator, urokinase)
- CDKN1B (cyclin dependent kinase inhibitor 1B)
- WNT2B (Wnt family member 2B)
- AXIN1 (axin 1)
- HMGB1 (high mobility group box 1)
- PPP2R5C (protein phosphatase 2 regulatory subunit B'gamma)
- SCP2 (sterol carrier protein 2)
- ATM (ATM serine/threonine kinase)
- WNT16 (Wnt family member 16)
- SOS1 (SOS Ras/Rac guanine nucleotide exchange factor 1)
- GRB2 (growth factor receptor bound protein 2)
- FOXO3 (forkhead box O3)
- MAPK10 (mitogen-activated protein kinase 10)
- JUN (Jun proto-oncogene, AP-1 transcription factor subunit)
- FOSL1 (FOS like 1, AP-1 transcription factor subunit)
- CTNNB1 (catenin beta 1)
- WNT5B (Wnt family member 5B)
- MDM2 (MDM2 proto-oncogene)
- APC (APC regulator of Wnt signaling pathway)
- GSK3B (glycogen synthase kinase 3 beta)
- INSR (insulin receptor)
- MAP3K7 (mitogen-activated protein kinase kinase kinase 7)
- AKT1 (AKT serine/threonine kinase 1)
- TP53 (tumor protein p53)
- CCND3 (cyclin D3)
- FRAT1 (FRAT regulator of Wnt signaling pathway 1)
- BIK (BCL2 interacting killer)
- WNT7B (Wnt family member 7B)
- AKT2 (AKT serine/threonine kinase 2)
- WNT5A (Wnt family member 5A)
- MAPK1 (mitogen-activated protein kinase 1)
- WNT1 (Wnt family member 1)
- TP73 (tumor protein p73)
- TGFB1 (transforming growth factor beta 1)
- PTEN (phosphatase and tensin homolog)
- MIR3191 (microRNA 3191)
- ABL1 (ABL proto-oncogene 1, non-receptor tyrosine kinase)
- CDKN2A (cyclin dependent kinase inhibitor 2A)
- RAC1 (Rac family small GTPase 1)
- BAX (BCL2 associated X, apoptosis regulator)
- PMAIP1 (phorbol-12-myristate-13-acetate-induced protein 1)
- WNT10B (Wnt family member 10B)
- WNT11 (Wnt family member 11)
- BAD (BCL2 associated agonist of cell death)
- WNT6 (Wnt family member 6)
- DVL3 (dishevelled segment polarity protein 3)
- RAC3 (Rac family small GTPase 3)
- IRS1 (insulin receptor substrate 1)
- MAP3K1 (mitogen-activated protein kinase kinase kinase 1)
- FASLG (Fas ligand)

Link: http://www.wikipathways.org/instance/WP710_r79974
